Organism: Sus scrofa
Source: Gene Ontology annotations
Aspect: biological process
Evidence codes: IEA electronic annotation

Genes annotated directly (1):
- EPHA4 (EPH receptor A4): involved in, IEA

GO term: fasciculation of motor neuron axon
The collection of motor neuron axons into a bundle of rods, known as a fascicle.
Identifier: GO:0097156
Parent terms: is a axonal fasciculation
